dolichyl-phosphate-mannose-protein mannosyltransferase activity (GO:0004169)
Homo sapiens, miEAA, GO Annotations indirect mature

microRNAs (6):
- hsa-miR-146b-5p
- hsa-miR-18b-5p
- hsa-miR-219b-3p
- hsa-miR-26b-5p
- hsa-miR-5190
- hsa-miR-542-3p
